Organism: Macaca mulatta
Source: Gene Ontology annotations
Aspect: biological process
Evidence codes: IEA electronic annotation

Genes annotated directly (1):
- SRC (SRC proto-oncogene, non-receptor tyrosine kinase): involved in, IEA

Further genes annotated to more specific terms (6):
- F2RL1 (F2R like trypsin receptor 1)
- PTPN22 (protein tyrosine phosphatase non-receptor type 22)
- RNF170 (ring finger protein 170)
- TNFAIP3 (TNF alpha induced protein 3)
- TRIM3 (tripartite motif containing 3)
- WDFY1 (WD repeat and FYVE domain containing 1)

GO term: regulation of toll-like receptor 3 signaling pathway
Any process that modulates the frequency, rate, or extent of toll-like receptor 3 signaling pathway.
Identifier: GO:0034139
Synonyms: regulation of TLR3 signaling pathway; regulation of toll-like receptor 3 signalling pathway
Parent terms: is a regulation of cytoplasmic pattern recognition receptor signaling pathway
Regulates: regulates toll-like receptor 3 signaling pathway
Child terms with annotated genes: negative regulation of toll-like receptor 3 signaling pathway (3); positive regulation of toll-like receptor 3 signaling pathway (4)
